Cornelia de Lange syndrome 1
Rattus norvegicus, Alliance of Genome Resources disease annotations

A Cornelia de Lange syndrome characterized by facial dysmorphism, including low anterior hairline, arched eyebrows, synophrys, anteverted nares, maxillary prognathism, long philtrum, thin lips, and 'carp' mouth, in association with prenatal and postnatal growth retardation, impaired intellectual development, and, in many cases, upper limb anomalies that has material basis in heterozygous mutation in the NIPBL gene, which encodes a component of the cohesin complex, on chromosome 5p13.

Identifier: DOID:0080505
Synonyms: CDLS1
Parent terms: is a autosomal dominant disease; is a Cornelia de Lange syndrome
Evidence codes: IEA electronic annotation

Associated genes (1):
- Nipbl (NIPBL, cohesin loading factor): implicated via orthology, IEA based on NIPBL (Hsa), Nipbl (Mmu)
